Organism: Mus musculus
Source: Gene Ontology annotations
Aspect: biological process
Evidence codes: IBA biological aspect of ancestor; IMP mutant phenotype

Genes annotated directly (1):
- Mylk (myosin, light polypeptide kinase): involved in, IMP PMID:20018858; IBA

Further genes annotated to more specific terms (13):
Agt, Bbs2, Cacna1g, Cd38, Edn1, Edn2, Ednra, Fam3a, Grip2, Htr2a, Mkks, Scnn1b, Smpd3

GO term: tonic smooth muscle contraction
A process in which force is generated within tonic smooth muscle tissue, resulting in a change in muscle geometry. Force generation involves a chemo-mechanical energy conversion step that is carried out by the actin/myosin complex activity, which generates force through ATP hydrolysis. In the tonic smooth muscle, the muscle contraction occurs without an ordered sarcomeric structure. Tonic smooth muscle contraction occurs as a sustained continuous contraction.
Identifier: GO:0014820
Parent terms: is a smooth muscle contraction
Child terms with annotated genes: artery smooth muscle contraction (13)
